ICD10:F
Homo sapiens, DISEASES (Jensen lab), knowledge channel; confidence from 1 to 5

Genes annotated directly (7):
- APOE (apolipoprotein E): confidence 4, AmyCo; UniProtKB-KW | confidence 5, MedlinePlus
- MAPT (microtubule associated protein tau): confidence 4, AmyCo; UniProtKB-KW | confidence 5, MedlinePlus
- PSEN1 (presenilin 1): confidence 5, MedlinePlus | confidence 4, UniProtKB-KW
- PSEN2 (presenilin 2): confidence 5, MedlinePlus | confidence 4, UniProtKB-KW
- CTSD (cathepsin D): confidence 4, AmyCo; UniProtKB-KW
- SNCA (synuclein alpha): confidence 4, AmyCo; UniProtKB-KW | confidence 5, MedlinePlus
- APP (amyloid beta precursor protein): confidence 4, AmyCo; UniProtKB-KW | confidence 5, MedlinePlus

Genes annotated directly: confidence 4, UniProtKB-KW (13):
- ABCA7 (ATP binding cassette subfamily A member 7)
- ADAM10 (ADAM metallopeptidase domain 10)
- DBN1 (drebrin 1)
- GSK3A (glycogen synthase kinase 3 alpha)
- GSK3B (glycogen synthase kinase 3 beta)
- MT-ND1 (mitochondrially encoded NADH dehydrogenase 1)
- MT-ND2 (mitochondrially encoded NADH dehydrogenase 2)
- PPP5C (protein phosphatase 5 catalytic subunit)
- RALGPS2 (Ral GEF with PH domain and SH3 binding motif 2)
- SORL1 (sortilin related receptor 1)
- TM2D3 (TM2 domain containing 3)
- TREM2 (triggering receptor expressed on myeloid cells 2)
- UNC5C (unc-5 netrin receptor C)

Genes annotated directly: confidence 5, MedlinePlus (81):
- ABCA13 (ATP binding cassette subfamily A member 13)
- ABCB7 (ATP binding cassette subfamily B member 7)
- ADNP (activity dependent neuroprotector homeobox)
- AKT1 (AKT serine/threonine kinase 1)
- ANK2 (ankyrin 2)
- ARID1B (AT-rich interaction domain 1B)
- ASH1L (ASH1 like histone lysine methyltransferase)
- ASXL3 (ASXL transcriptional regulator 3)
- BMAL1 (basic helix-loop-helix ARNT like 1)
- C4A (complement C4A (Chido/Rodgers blood group))
- CACNA1H (calcium voltage-gated channel subunit alpha1 H)
- CHD2 (chromodomain helicase DNA binding protein 2)
- CHD8 (chromodomain helicase DNA binding protein 8)
- CHKB (choline kinase beta)
- CHMP2B (charged multivesicular body protein 2B)
- CLOCK (clock circadian regulator)
- CNTN4 (contactin 4)
- CNTNAP2 (contactin associated protein 2)
- COMT (catechol-O-methyltransferase)
- CPT1B (carnitine palmitoyltransferase 1B)
- CRY2 (cryptochrome circadian regulator 2)
- CTNND2 (catenin delta 2)
- DGCR2 (DiGeorge syndrome critical region gene 2)
- DGCR8 (DGCR8 microprocessor complex subunit)
- DRD2 (dopamine receptor D2)
- DSCAM (DS cell adhesion molecule)
- DYRK1A (dual specificity tyrosine phosphorylation regulated kinase 1A)
- EIF4E (eukaryotic translation initiation factor 4E)
- GABRA4 (gamma-aminobutyric acid type A receptor subunit alpha4)
- GABRA5 (gamma-aminobutyric acid type A receptor subunit alpha5)
- GABRB1 (gamma-aminobutyric acid type A receptor subunit beta1)
- GABRB3 (gamma-aminobutyric acid type A receptor subunit beta3)
- GABRR1 (gamma-aminobutyric acid type A receptor subunit rho1)
- GABRR3 (gamma-aminobutyric acid type A receptor subunit rho3)
- GBA1 (glucosylceramidase beta 1)
- GRIN2B (glutamate ionotropic receptor NMDA type subunit 2B)
- GRN (granulin precursor)
- HLA-DQA1 (major histocompatibility complex, class II, DQ alpha 1)
- HLA-DQB1 (major histocompatibility complex, class II, DQ beta 1)
- HLA-DRB1 (major histocompatibility complex, class II, DR beta 1)
- HTR2A (5-hydroxytryptamine receptor 2A)
- KATNAL2 (katanin catalytic subunit A1 like 2)
- KCNQ3 (potassium voltage-gated channel subfamily Q member 3)
- KCNQ5 (potassium voltage-gated channel subfamily Q member 5)
- KDM5A (lysine demethylase 5A)
- KDM5B (lysine demethylase 5B)
- MECP2 (methyl-CpG binding protein 2)
- MIR137 (microRNA 137)
- MYT1L (myelin transcription factor 1 like)
- NLGN1 (neuroligin 1)
- NLGN3 (neuroligin 3)
- NOS1AP (nitric oxide synthase 1 adaptor protein)
- NPAS2 (neuronal PAS domain protein 2)
- NRXN1 (neurexin 1)
- OLIG2 (oligodendrocyte transcription factor 2)
- OPN4 (opsin 4)
- P2RY11 (purinergic receptor P2Y11)
- PER2 (period circadian regulator 2)
- POGZ (pogo transposable element derived with ZNF domain)
- PTCHD1 (patched domain containing 1)
- PTEN (phosphatase and tensin homolog)
- RELN (reelin)
- RPL10 (ribosomal protein L10)
- RTN4R (reticulon 4 receptor)
- SCN2A (sodium voltage-gated channel alpha subunit 2)
- SHANK2 (SH3 and multiple ankyrin repeat domains 2)
- SHANK3 (SH3 and multiple ankyrin repeat domains 3)
- SLC6A4 (solute carrier family 6 member 4)
- SLITRK1 (SLIT and NTRK like family member 1)
- SNCB (synuclein beta)
- SYN1 (synapsin I)
- SYN2 (synapsin II)
- SYNGAP1 (synaptic Ras GTPase activating protein 1)
- TBR1 (T-box brain transcription factor 1)
- TMLHE (trimethyllysine hydroxylase, epsilon)
- TNF (tumor necrosis factor)
- TNFRSF1B (TNF receptor superfamily member 1B)
- TOP3B (DNA topoisomerase III beta)
- UBE3A (ubiquitin protein ligase E3A)
- YWHAE (tyrosine 3-monooxygenase/tryptophan 5-monooxygenase activation protein epsilon)
- ZDHHC8 (zDHHC palmitoyltransferase 8)

Genes annotated directly: confidence 4, AmyCo (8):
HSPG2 CLU A2M APCS CST3 CTSB IL6 SERPINA3
